Organism: Homo sapiens
Source: Probes & Drugs

Targets (5):
- SMN1 (survival of motor neuron 1, telomeric): biochemical pActivity 4.95
- TDP1 (tyrosyl-DNA phosphodiesterase 1): biochemical pActivity 4.65
- CTDSP1 (CTD small phosphatase 1): biochemical pActivity 5.14
- L3MBTL1 (L3MBTL histone methyl-lysine binding protein 1): biochemical pActivity 4.55
- POLB (DNA polymerase beta): biochemical pActivity 4.7

Compound: PD232697
